Organism: Homo sapiens
Source: miEAA, TAM Function precursor

microRNAs (8):
hsa-mir-146a, hsa-mir-182, hsa-mir-21, hsa-mir-223, hsa-mir-320a, hsa-mir-383, hsa-mir-513a-1, hsa-mir-513a-2

microRNA set: Response to Estrogen
